sclerocornea
Mus musculus, Mouse Genome Informatics, Mammalian Phenotype annotations of single-gene genotypes

a congenital anomaly of the eye in which partial or complete corneal opacity is present and resembles the sclera, with no clear boundary between these structures

Identifier: MP:0012121
Synonyms: corneal sclerization
Parent terms: is a cornea opacity

Genes whose perturbation gives this phenotype (12):
- Ceacam16 (CEA cell adhesion molecule 16): Ceacam16<tm1.1(KOMP)Wtsi>/Ceacam16<tm1.1(KOMP)Wtsi>
- Scamp2 (secretory carrier membrane protein 2): Scamp2<em1(IMPC)J>/Scamp2<em1(IMPC)J>
- Rad54l (RAD54 like (S. cerevisiae)): Rad54l<em1Murr>/Rad54l<+>
- Foxo3 (forkhead box O3): Foxo3<tm1.1(KOMP)Vlcg>/Foxo3<tm1.1(KOMP)Vlcg>
- Esyt1 (extended synaptotagmin-like protein 1): Esyt1<em1(IMPC)Hmgu>/Esyt1<em1(IMPC)Hmgu>
- Setd6 (SET domain containing 6): Setd6<tm1.1(KOMP)Mbp>/Setd6<tm1.1(KOMP)Mbp>
- Fancf (Fanconi anemia, complementation group F): Fancf<em1(IMPC)J>/Fancf<em1(IMPC)J>
- Kctd1 (potassium channel tetramerisation domain containing 1): Kctd1<em1(IMPC)J>/Kctd1<em1(IMPC)J>
- Epb41l1 (erythrocyte membrane protein band 4.1 like 1): Epb41l1<tm1b(EUCOMM)Wtsi>/Epb41l1<tm1b(EUCOMM)Wtsi>
- Aurka (aurora kinase A): Aurka<tm1b(EUCOMM)Hmgu>/Aurka<+>
- Ing5 (inhibitor of growth family, member 5): Ing5<em1(IMPC)J>/Ing5<em1(IMPC)J>
- Rfxap (regulatory factor X-associated protein): Rfxap<em1(IMPC)J>/Rfxap<em1(IMPC)J>
